# recipients

Organism: Homo sapiens
Source: Harmonizome dataset GeneRIF Biological Term Annotations
Set type: biological term
Association: gene-biological term associations from literature-supported statements describing functions of genes
Measurement: association by literature curation

Genes (191):
CCL5 IFNG HJV DPP4 CHI3L1 CCL2 UGT1A6 RNLS ARHGAP45 PRKCB CASP3 ACY1 GZMB TGM2 HLA-G GSTT1 AHSG SLCO1B3 GH1 CYBA APOE IL17A F2 TCF7L2 IFNL3
CD86 CXCL10 IL7R CYP2E1 CCR5 MDK PTH FGL2 PON1 RPS6KB1 TNFRSF8 RETN PTGS2 MAGEA4 TNFSF13B HFE CYP3A4 CX3CR1 IMPDH2 BCL2 IL10 HAVCR1 UGT1A8 IL6 PDCD1
IL9 TNFRSF11B KDM5D UGT2B7 GSTM1 COL17A1 TGFBR2 CXCR4 PLAUR AGT HLA-B FASLG S100B VDR LMNA ADIPOQ CD28 HLA-DPB1 CXCL9 LILRA6 CPB2 FABP1 B3GAT1 ACTA2 GHRL
IL27 CRP CYP2C19 HLA-DRB1 IL23R NEWENTRY IL18 CXCL12 CFB ITGB3 C3 ADAMTS13 CD69 ABCC2 AMPD1 NOS3 PNPLA3 IL2RA MMP26 CFH CCL3L1 FGF23 IL7 RHD MTOR
VIM MGP CD160 ACKR1 ACE CD8A IMPDH1 CXCR3 MICA KITLG IL2 TLR4 CTLA4 CXCL8 UGT1A9 CDKN1B AGER KIR2DS4 TPMT G6PD FKBP5 TLR3 CD40LG SFTPA1 TP53
MMP9 TLR9 HLA-A UGT1A7 CST3 C4B CD44 IAPP PIBF1 HAMP UTS2 ABCB1 HMOX1 NOD2 TGFBR1 MBL2 MUC1 NFKB1 MTHFR LCN2 MT1A IL4 PRF1 GATA3 FAS
BDNF IGF1 NOS1AP MTR NR1I2 HNF1A KLHL1 VEGFA PTX3 BAX CYP2D6 TGFB1 BRAF KIR2DS5 LEP GJB2 HAVCR2 SLC30A8 MSH2 AOC3 NOD1 TNF TYRP1 ACE2 FOXP3
CAT UGT2B17 CCR2 GC UGT1A1 GNB3 CYP3A5 ADIPOR1 NKX6-1 APLN EDN1 F5 APOB MMP2 CD4 SLCO1B1
